MSpappppp
Caenorhabditis elegans, Alliance of Genome Resources curated wild-type expression

Embryonic cell of pedigree MSpappppp.

Identifier: WBbt:0006022
Parent terms: is a body wall muscle cell from MS lineage; is a embryonic cell; is a VMR

Genes expressed here (3):
- egl-18 (Putative transcription factor egl-18): (Nematoda Life Stage, in situ reporter) PMID:11532911
- elt-6 (Transcription factor elt-6): (Nematoda Life Stage, in situ reporter) PMID:11532911
- hlh-1 (Myoblast determination protein 1 homolog): (Nematoda Life Stage, immunohistochemistry) PMID:2175254
